Compound: PD186777
Species: Homo sapiens
Database: Probes & Drugs

Targets (11):
- HDAC1 (histone deacetylase 1): biochemical pActivity 5.7
- HDAC10 (histone deacetylase 10): cellular pActivity 5.52
- HDAC11 (histone deacetylase 11): cellular pActivity 5.52
- HDAC2 (histone deacetylase 2): biochemical pActivity 5.7
- HDAC3 (histone deacetylase 3): cellular pActivity 5.52
- HDAC4 (histone deacetylase 4): cellular pActivity 5.52
- HDAC5 (histone deacetylase 5): cellular pActivity 5.52
- HDAC6 (histone deacetylase 6): cellular pActivity 5.52
- HDAC7 (histone deacetylase 7): cellular pActivity 5.52
- HDAC8 (histone deacetylase 8): cellular pActivity 5.52
- HDAC9 (histone deacetylase 9): cellular pActivity 5.52
